Organism: Homo sapiens
Source: Harmonizome dataset Achilles Cell Line Gene Essentiality Profiles
Set type: cell line
Association: gene-cell line associations by sensitivity of cell line to gene knockdown
Measurement: relative cell proliferation

Increased fitness (125):
- PNLIP (pancreatic lipase)
- MYBL2 (MYB proto-oncogene like 2)
- CHML (CHM like Rab escort protein)
- GPRC5C (G protein-coupled receptor class C group 5 member C)
- TMLHE (trimethyllysine hydroxylase, epsilon)
- TRA2A (transformer 2 alpha homolog)
- SDHD (succinate dehydrogenase complex subunit D)
- NPC1 (NPC intracellular cholesterol transporter 1)
- SDK1 (sidekick cell adhesion molecule 1)
- PSMB6 (proteasome 20S subunit beta 6)
- AP4S1 (adaptor related protein complex 4 subunit sigma 1)
- H2AZ1 (H2A.Z variant histone 1)
- CCNB1 (cyclin B1)
- UBA3 (ubiquitin like modifier activating enzyme 3)
- TLE5 (TLE family member 5, transcriptional modulator)
- KDM4C (lysine demethylase 4C)
- PAX4 (paired box 4)
- TAS2R60 (taste 2 receptor member 60)
- MMP19 (matrix metallopeptidase 19)
- LDLRAP1 (low density lipoprotein receptor adaptor protein 1)
- USP17L4 (ubiquitin specific peptidase 17 like family member 4)
- ABL1 (ABL proto-oncogene 1, non-receptor tyrosine kinase)
- RHOV (ras homolog family member V)
- ZNF620 (zinc finger protein 620)
- TMPRSS4 (transmembrane serine protease 4)
- PSKH2 (protein serine kinase H2)
- ADRB3 (adrenoceptor beta 3)
- TEAD2 (TEA domain transcription factor 2)
- NEUROG2 (neurogenin 2)
- OXCT2 (3-oxoacid CoA-transferase 2)
- ALG10B (ALG10 alpha-1,2-glucosyltransferase B)
- ZNF432 (zinc finger protein 432)
- CASP14 (caspase 14)
- USP32 (ubiquitin specific peptidase 32)
- INA (internexin neuronal intermediate filament protein alpha)
- ERP44 (endoplasmic reticulum protein 44)
- OR10R2 (olfactory receptor family 10 subfamily R member 2)
- CCNC (cyclin C)
- DDX49 (DEAD-box helicase 49)
- GAL3ST4 (galactose-3-O-sulfotransferase 4)
- DNAI1 (dynein axonemal intermediate chain 1)
- NMBR (neuromedin B receptor)
- TAS2R4 (taste 2 receptor member 4)
- ACTR6 (actin related protein 6)
- FABP1 (fatty acid binding protein 1)
- TNPO2 (transportin 2)
- ANXA3 (annexin A3)
- ST8SIA6 (ST8 alpha-N-acetyl-neuraminide alpha-2,8-sialyltransferase 6)
- TUBA1A (tubulin alpha 1a)
- POLR2B (RNA polymerase II subunit B)
- USP49 (ubiquitin specific peptidase 49)
- PC (pyruvate carboxylase)
- RNF181 (ring finger protein 181)
- MTHFD1 (methylenetetrahydrofolate dehydrogenase, cyclohydrolase and formyltetrahydrofolate synthetase 1)
- SDHC (succinate dehydrogenase complex subunit C)
- ATR (ATR checkpoint kinase)
- EXOSC4 (exosome component 4)
- WDR90 (WD repeat domain 90)
- PIP5K1C (phosphatidylinositol-4-phosphate 5-kinase type 1 gamma)
- EVPL (envoplakin)
- KIR3DX1 (killer cell immunoglobulin like receptor, three Ig domains X1 (pseudogene))
- KLK8 (kallikrein related peptidase 8)
- CUL3 (cullin 3)
- IFI16 (interferon gamma inducible protein 16)
- GSR (glutathione-disulfide reductase)
- IARS1 (isoleucyl-tRNA synthetase 1)
- ST7 (suppression of tumorigenicity 7)
- HNRNPR (heterogeneous nuclear ribonucleoprotein R)
- POLR2F (RNA polymerase II, I and III subunit F)
- PMVK (phosphomevalonate kinase)
- CBR3 (carbonyl reductase 3)
- ZNF79 (zinc finger protein 79)
- HTR2C (5-hydroxytryptamine receptor 2C)
- NUAK1 (NUAK family kinase 1)
- OR2J2 (olfactory receptor family 2 subfamily J member 2)
- SPINK1 (serine peptidase inhibitor Kazal type 1)
- TRIM48 (tripartite motif containing 48)
- FBXO21 (F-box protein 21)
- NOTCH3 (notch receptor 3)
- FBXO34 (F-box protein 34)
- RBM22 (RNA binding motif protein 22)
- NHLH2 (nescient helix-loop-helix 2)
- S100A10 (S100 calcium binding protein A10)
- MAPKAPK5 (MAPK activated protein kinase 5)
- MORC1 (MORC family CW-type zinc finger 1)
- RING1 (ring finger protein 1)
- TTK (TTK protein kinase)
- MEX3B (mex-3 RNA binding family member B)
- USP6 (ubiquitin specific peptidase 6)
- DLG2 (discs large MAGUK scaffold protein 2)
- LSM6 (LSM6 homolog, U6 small nuclear RNA and mRNA degradation associated)
- ZFP36L2 (ZFP36 like 2 zinc finger CCCH-type)
- PRRG4 (proline rich and Gla domain 4)
- ITGA3 (integrin subunit alpha 3)
- SP8 (Sp8 transcription factor)
- PAPOLA (poly(A) polymerase alpha)
- ADGRF5 (adhesion G protein-coupled receptor F5)
- PTPRM (protein tyrosine phosphatase receptor type M)
- THOP1 (thimet oligopeptidase 1)
- CCNT1 (cyclin T1)
- SYT7 (synaptotagmin 7)
- SFN (stratifin)
- PTGR1 (prostaglandin reductase 1)
- RNF24 (ring finger protein 24)
- WDR18 (WD repeat domain 18)
- TBP (TATA-box binding protein)
- RNF19B (ring finger protein 19B)
- SLC4A2 (solute carrier family 4 member 2)
- TUBB4A (tubulin beta 4A class IVa)
- COX6A1 (cytochrome c oxidase subunit 6A1)
- DOCK2 (dedicator of cytokinesis 2)
- DCTN4 (dynactin subunit 4)
- PTH2R (parathyroid hormone 2 receptor)
- RBM10 (RNA binding motif protein 10)
- SP7 (Sp7 transcription factor)
- CAND1 (cullin associated and neddylation dissociated 1)
- NQO1 (NAD(P)H quinone dehydrogenase 1)
- FCGR2A (Fc gamma receptor IIa)
- AFG3L1P (AFG3 like matrix AAA peptidase subunit 1, pseudogene)
- NOTCH2 (notch receptor 2)
- AFP (alpha fetoprotein)
- OGG1 (8-oxoguanine DNA glycosylase)
- OR8S1 (olfactory receptor family 8 subfamily S member 1)
- ACP6 (acid phosphatase 6, lysophosphatidic)
- TAS2R50 (taste 2 receptor member 50)

Decreased fitness (143):
NEUROD4, POC1A, NLGN4X, SCN2A, VPS13D, POLRMT, RASL11B, FAHD1, ENAH, POLE2, DNAI7, BTNL3, AHCYL2, PRICKLE1, SAP30L, DRG2, MUC7, RGSL1, WFDC11, KRT4, TRAPPC8, ZNF610, ZNF248, IPMK, RNASE8,
QSOX1, PTGES3, PTGFR, PRKG2, GUCY2F, NUDT9, ZNF124, CETN3, GOT2, GCM1, SCGB1A1, DPP7, PCDHGB1, LILRA4, CSNK1E, LGR6, ANXA7, UGT2B15, HAS1, EN2, TRIP6, ATP5F1EP2, CPN1, USP21, PDE1A,
LPP, ANTXR1, LOC652119, MAN2B1, UMODL1, ARHGEF12, TIMM8A, GRIN1, UBE3B, RNF13, EEF1D, AK8, OSR1, ARL1, AGPAT5, ING2, ANXA8, RHBDD2, OR56B1, NEFL, DNAJC7, CHRNA3, FAM3C, TMED2, CDH13,
OR2T5, OR13A1, DNMT1, SLC6A18, TAS2R10, RAB11FIP3, PLCB2, RHBDL1, MOCS3, GUCY1A2, CALML4, FGD4, EXO1, ZNF521, CERT1, APOA5, CELF2, TM9SF2, RNF168, TRNT1, CALN1, INS-IGF2, KIF1B, WDR83, APBB1,
NAT8B, PLAG1, ADCY7, SNTB1, SUB1, ITGAV, TMC7, CCR10, ZNF554, RBM26, ABR, SALL1, NPR2, KLHL9, SLC39A1, NID1, RGS9, PLA2R1, TPM2, TIPE2, KDM2A, POM121C, FOXL1, ATP2C1, SCARA3,
SLC25A15, KRT18, COG3, THBS3, SLC17A7, ERCC6, BCL2L2-PABPN1, SUPT16H, IGF1, ABCC5, UHMK1, IFT57, NCS1, ITPR3, PIGR, CAMK1G, ACP7, TFB1M

Gene set: SLR26
cell line derived from kidney (Cancer Cell Line Encyclopedia)
